Gene set: CETN2
Species: Homo sapiens
Database: Harmonizome dataset Pathway Commons Protein-Protein Interactions
Description: centrin, EF-hand protein, 2. Caltractin belongs to a family of calcium-binding proteins and is a structural component of the centrosome. The high level of conservation from algae to humans and its association with the centrosome suggested that caltractin plays a fundamental role in the structure and function of the microtubule-organizing center, possibly required for the proper duplication and segregation of the centrosome. [provided by RefSeq, Jul 2008] (NCBI Entrez Gene Database, 1069)
Link: http://www.ncbi.nlm.nih.gov/gene/1069
Set type: interacting protein
Association: protein-protein associations from low-throughput or high-throughput protein-protein interaction data
Measurement: association by data aggregation

Genes (60):
- AJUBA (ajuba LIM protein)
- ANKRD28 (ankyrin repeat domain 28)
- ANKRD52 (ankyrin repeat domain 52)
- ARSA (arylsulfatase A)
- AURKA (aurora kinase A)
- CCP110 (centriolar coiled-coil protein 110)
- CDCA5 (cell division cycle associated 5)
- CDK11A (cyclin dependent kinase 11A)
- CDK11B (cyclin dependent kinase 11B)
- CETN1 (centrin 1)
- CETN3 (centrin 3)
- CIAO2B (cytosolic iron-sulfur assembly component 2B)
- COPA (coat protein complex I subunit alpha)
- DICER1 (dicer 1, ribonuclease III)
- F7 (coagulation factor VII)
- FBXL13 (F-box and leucine rich repeat protein 13)
- FKBP5 (FKBP prolyl isomerase 5)
- HADHA (hydroxyacyl-CoA dehydrogenase trifunctional multienzyme complex subunit alpha)
- HNF4A (hepatocyte nuclear factor 4 alpha)
- HUWE1 (HECT, UBA and WWE domain containing E3 ubiquitin protein ligase 1)
- IPO7 (importin 7)
- IPO9 (importin 9)
- KRR1 (KRR1 small subunit processome component)
- LRPPRC (leucine rich pentatricopeptide repeat containing)
- MCM6 (minichromosome maintenance complex component 6)
- MRPL23 (mitochondrial ribosomal protein L23)
- MRPL40 (mitochondrial ribosomal protein L40)
- MRPL53 (mitochondrial ribosomal protein L53)
- MRPS21 (mitochondrial ribosomal protein S21)
- NAA40 (N-alpha-acetyltransferase 40, NatD catalytic subunit)
- NUP85 (nucleoporin 85)
- PARP1 (poly(ADP-ribose) polymerase 1)
- PDCD2 (programmed cell death 2)
- POC5 (POC5 centriolar protein)
- POLR2G (RNA polymerase II subunit G)
- POU5F1 (POU class 5 homeobox 1)
- PPM1G (protein phosphatase, Mg2+/Mn2+ dependent 1G)
- PPP5C (protein phosphatase 5 catalytic subunit)
- PPP6R1 (protein phosphatase 6 regulatory subunit 1)
- PPP6R2 (protein phosphatase 6 regulatory subunit 2)
- PPP6R3 (protein phosphatase 6 regulatory subunit 3)
- PRKACA (protein kinase cAMP-activated catalytic subunit alpha)
- PRMT6 (protein arginine methyltransferase 6)
- RAD23B (RAD23 nucleotide excision repair protein B)
- RPN1 (ribophorin I)
- SARS2 (seryl-tRNA synthetase 2, mitochondrial)
- SFI1 (SFI1 centrin binding protein)
- SHCBP1 (SHC binding and spindle associated 1)
- SHPRH (SNF2 histone linker PHD RING helicase)
- SLC39A7 (solute carrier family 39 member 7)
- STIP1 (stress induced phosphoprotein 1)
- TBL2 (transducin beta like 2)
- TCOF1 (treacle ribosome biogenesis factor 1)
- UBC (ubiquitin C)
- UBR5 (ubiquitin protein ligase E3 component n-recognin 5)
- USP39 (ubiquitin specific peptidase 39)
- USP44 (ubiquitin specific peptidase 44)
- USP49 (ubiquitin specific peptidase 49)
- XPC (XPC complex subunit, DNA damage recognition and repair factor)
- YARS2 (tyrosyl-tRNA synthetase 2)
